Organism: Caenorhabditis elegans
Source: WormEnrichr library GO Biological Process AutoRIF
Set type: genes linked to the term through PubMed papers that mention both

Genes (14):
ced-3, ced-4, ced-9, dyn-1, egl-1, lgg-1, lst-4, pha-4, rab-5, sbp-1, tbx-38, unc-38, vps-34, wee-1.3

Set: positive regulation of apoptotic process (GO:0043065)
